K02288
Homo sapiens, Probes & Drugs

Targets (6):
- ACVR1 (activin A receptor type 1): inhibitor; biochemical pActivity 8.96
- ACVR1B (activin A receptor type 1B): biochemical pActivity 6.63
- ACVRL1 (activin A receptor like type 1): biochemical pActivity 8.74
- BMPR1A (bone morphogenetic protein receptor type 1A): inhibitor; biochemical pActivity 7.46; cellular pActivity 7.46
- FYN (FYN proto-oncogene, Src family tyrosine kinase): biochemical pActivity 6.21
- TGFBR1 (transforming growth factor beta receptor 1): biochemical pActivity 6.55; cellular pActivity 5.47
